# siderophore biosynthetic process

Organism: Homo sapiens
Source: Harmonizome dataset GO Biological Process Annotations 2025
Set type: biological process
Association: gene-biological process associations from curated gene annotations
Measurement: association by literature curation

The chemical reactions and pathways resulting in the formation of siderophores, low molecular weight Fe(III)-chelating substances made by aerobic or facultatively anaerobic bacteria, especially when growing under iron deficient conditions. The complexes of Fe(3+)-siderophores have very high stability constants and are taken up by specific transport systems by microorganisms; the subsequent release of iron requires enzymatic action. (Gene Ontology, GO_0019290)

Genes (1):
- BDH2 (3-hydroxybutyrate dehydrogenase 2)

Link: http://amigo.geneontology.org/amigo/term/GO:0019290
